MPT synthase complex
Homo sapiens, Enrichr library Jensen COMPARTMENTS

Set type: proteins located in a subcellular compartment
Resource: http://compartments.jensenlab.org/

Genes (9):
- LYRM4 (LYR motif containing 4)
- MOCS1 (molybdenum cofactor synthesis 1)
- MOCS2 (molybdenum cofactor synthesis 2)
- MOCS3 (molybdenum cofactor synthesis 3)
- NFS1 (NFS1 cysteine desulfurase)
- SUOX (sulfite oxidase)
- TMEM201 (transmembrane protein 201)
- TST (thiosulfate sulfurtransferase)
- YBX1 (Y-box binding protein 1)
